PPP1R18 (Homo sapiens): relations recorded in curated interaction databases

PPP1R18 interacts with ABRA (IntAct/BioGRID) [PMID 32296183]; ACTB (IntAct/BioGRID) [PMID 26496610, 34079125]; ACTN3 (IntAct/BioGRID) [PMID 32296183]; ANLN (BioGRID) [PMID 31586073]; ATG16L1 (BioGRID) [PMID 30196744]; BCAR1 (IntAct) [PMID 28007913]; BICD2 (IntAct/BioGRID) [PMID 32296183]; BMI1 (IntAct) [PMID 34316702]; BRCA1 (BioGRID) [PMID 22990118]; CALCOCO2 (IntAct/BioGRID) [PMID 25416956, 30309841]; CAPZA2 (IntAct/BioGRID) [PMID 26496610]; CARD9 (IntAct/BioGRID) [PMID 25416956, 31515488, 32296183]; CBY2 (IntAct/BioGRID) [PMID 25416956]; CCDC102B (IntAct/BioGRID) [PMID 25416956, 32296183]; CCDC136 (IntAct/BioGRID) [PMID 25416956, 32296183]; CCDC57 (IntAct/BioGRID) [PMID 25416956]; CCDC88B (IntAct/BioGRID) [PMID 32296183]; CDH1 (BioGRID) [PMID 25468996]; CDKN1A (IntAct/BioGRID) [PMID 30833792]; CDR2L (IntAct/BioGRID) [PMID 32296183]; CEP70 (IntAct/BioGRID) [PMID 30886144, 32296183]; CFTR (IntAct) [PMID 36012204]; CHMP4B (BioGRID) [PMID 31586073]; CIT (BioGRID) [PMID 31586073]; COG6 (IntAct/BioGRID) [PMID 32296183].
PPP1R18 interacts with CPVL (BioGRID) [PMID 33961781]; CTBP1 (IntAct) [PMID 31041561]; CTDP1 (IntAct/BioGRID) [PMID 31240132]; DBN1 (IntAct/BioGRID) [PMID 26496610]; DES (IntAct/BioGRID) [PMID 25416956, 30886144, 32296183]; DOCK7 (BioGRID) [PMID 26186194]; DYRK1A (BioGRID) [PMID 30979931]; DZIP1 (IntAct/BioGRID) [PMID 32296183]; ECT2 (BioGRID) [PMID 22990118, 31586073]; EIF3L (IntAct/BioGRID) [PMID 32296183]; ESR1 (IntAct/BioGRID) [PMID 31527615, 34591612]; EZR (BioGRID) [PMID 34079125]; FAM9B (IntAct/BioGRID) [PMID 25416956]; FHL5 (IntAct/BioGRID) [PMID 32296183]; FLNA (IntAct/BioGRID) [PMID 26496610]; FSD2 (IntAct/BioGRID) [PMID 25416956, 32296183]; G3BP1 (BioGRID) [PMID 26777405]; GCC1 (IntAct/BioGRID) [PMID 32296183]; GFAP (IntAct/BioGRID) [PMID 32296183]; GMCL1 (IntAct/BioGRID) [PMID 32296183]; GOLGA2 (IntAct/BioGRID) [PMID 25416956, 32296183]; GOLGA6L9 (IntAct/BioGRID) [PMID 32296183]; GOPC (IntAct/BioGRID) [PMID 32296183]; GRIPAP1 (IntAct/BioGRID) [PMID 32296183]; GSN (IntAct/BioGRID) [PMID 26186194, 28514442, 33961781].
PPP1R18 interacts with GTPBP3 (IntAct/BioGRID) [PMID 32296183]; HAP1 (IntAct/BioGRID) [PMID 32296183]; HDAC6 (BioGRID) [PMID 35676659]; HNRNPD (IntAct/BioGRID) [PMID 26496610]; HOMER3 (IntAct/BioGRID) [PMID 25416956, 32296183]; HOOK2 (IntAct/BioGRID) [PMID 32296183]; HSF2BP (IntAct/BioGRID) [PMID 32296183]; HSPA5 (BioGRID) [PMID 36042349]; IKZF3 (IntAct/BioGRID) [PMID 32296183]; IQGAP1 (IntAct/BioGRID) [PMID 26496610]; KASH5 (IntAct/BioGRID) [PMID 25416956, 32296183]; KCTD9 (IntAct/BioGRID) [PMID 25416956]; KIF14 (BioGRID) [PMID 31586073]; KIF20A (BioGRID) [PMID 31586073]; KIFC3 (IntAct) [PMID 30886144]; KRT13 (IntAct/BioGRID) [PMID 25416956]; KRT15 (IntAct/BioGRID) [PMID 25416956, 32296183]; KRT16 (IntAct/BioGRID) [PMID 32296183]; KRT19 (IntAct/BioGRID) [PMID 25416956]; KRT27 (IntAct/BioGRID) [PMID 32296183]; KRT31 (IntAct/BioGRID) [PMID 25416956, 32296183]; KRT33B (IntAct/BioGRID) [PMID 32296183]; KRT34 (IntAct/BioGRID) [PMID 32296183]; KRT36 (IntAct/BioGRID) [PMID 32296183]; KRT40 (IntAct/BioGRID) [PMID 25416956].
PPP1R18 interacts with LDOC1 (IntAct/BioGRID) [PMID 32296183]; LIG4 (BioGRID) [PMID 22990118]; LIMA1 (IntAct/BioGRID) [PMID 26496610]; LUZP4 (BioGRID) [PMID 25662211]; LZTS1 (IntAct/BioGRID) [PMID 32296183]; LZTS2 (IntAct/BioGRID) [PMID 25416956]; MAD1L1 (IntAct/BioGRID) [PMID 32296183]; MAPK1 (IntAct/BioGRID) [PMID 32296183]; MEOX2 (BioGRID) [PMID 32296183]; MID2 (IntAct/BioGRID) [PMID 25416956, 32296183]; MRPL38 (IntAct/BioGRID) [PMID 32296183]; MTUS2 (IntAct/BioGRID) [PMID 25416956, 32296183]; MYC (BioGRID) [PMID 35013218]; MYO18A (IntAct/BioGRID) [PMID 26496610]; MYO19 (IntAct/BioGRID) [PMID 26496610]; NACA (BioGRID) [PMID 30948508]; NEFL (IntAct/BioGRID) [PMID 25416956]; NUDCD2 (BioGRID) [PMID 32665550]; NUPR1 (BioGRID) [PMID 32780723]; OGA (IntAct/BioGRID) [PMID 26186194, 28514442, 33961781]; PAFAH1B2 (IntAct) [PMID 20360068]; PCBP3 (IntAct/BioGRID) [PMID 26186194, 28514442]; PDE4DIP (IntAct/BioGRID) [PMID 25416956]; PHF24 (IntAct/BioGRID) [PMID 30021884]; PIBF1 (BioGRID) [PMID 32296183].
PPP1R18 interacts with PLEKHF2 (IntAct/BioGRID) [PMID 32296183]; PPP1CA (BIND/IntAct/BioGRID) [PMID 15231748, 22321011, 25593058, 26186194, 27880917, 28330616 and 3 more]; PPP1CB (IntAct/BioGRID) [PMID 26186194, 28514442, 33961781]; PPP1CC (IntAct/BioGRID) [PMID 21382349, 23080069, 24366813, 26186194, 27880917, 28514442 and 2 more]; PPP1R13B (IntAct/BioGRID) [PMID 32296183]; PPP1R3A (BioGRID) [PMID 24366813]; PRPH (IntAct/BioGRID) [PMID 32296183]; RAB11A (BioGRID) [PMID 37232246]; RASIP1 (IntAct/BioGRID) [PMID 26186194, 28514442, 33961781]; REL (IntAct) [PMID 30886144]; RIGI (BioGRID) [PMID 32513696]; SEPTIN9 (BioGRID) [PMID 30975701]; SORBS3 (IntAct/BioGRID) [PMID 32296183]; SPDL1 (IntAct/BioGRID) [PMID 25416956]; STX11 (IntAct/BioGRID) [PMID 25416956, 32296183]; SYNPO (IntAct/BioGRID) [PMID 26496610]; TCF4 (IntAct/BioGRID) [PMID 25416956]; TES (BioGRID) [PMID 28378594]; TEX11 (IntAct/BioGRID) [PMID 25416956, 32296183]; TFIP11 (IntAct/BioGRID) [PMID 25416956]; TRAF2 (IntAct/BioGRID) [PMID 25416956]; TRIM23 (IntAct/BioGRID) [PMID 25416956]; TRIM27 (IntAct/BioGRID) [PMID 21516116, 25416956, 32296183]; TRIM54 (IntAct/BioGRID) [PMID 25416956, 32296183]; TRIM62 (IntAct/BioGRID) [PMID 32296183].
PPP1R18 interacts with TRIM67 (BioGRID) [PMID 36215168]; TRIM69 (IntAct/BioGRID) [PMID 25416956]; TSC1 (IntAct/BioGRID) [PMID 32296183]; TSGA10 (IntAct/BioGRID) [PMID 25416956]; VCP (IntAct/BioGRID) [PMID 26496610]; VIM (IntAct/BioGRID) [PMID 32296183]; VPS52 (IntAct/BioGRID) [PMID 25416956, 32296183]; ZBTB18 (IntAct) [PMID 35800763]; ZDHHC5 (IntAct) [PMID 31402609]; ZMYND12 (IntAct/BioGRID) [PMID 32296183]; ZRANB1 (IntAct/BioGRID) [PMID 32296183].